Organism: Homo sapiens
Source: Enrichr library DSigDB
Set type: genes related to a drug: targets, kinase assay hits, perturbation signatures and literature links
Resource: http://tanlab.ucdenver.edu/DSigDB/DSigDBv1.0/

Genes (96):
- ABCA1 (ATP binding cassette subfamily A member 1)
- ACHE (acetylcholinesterase (Yt blood group))
- ACKR5 (atypical chemokine receptor 5)
- AKR1B1 (aldo-keto reductase family 1 member B)
- ALDH1A1 (aldehyde dehydrogenase 1 family member A1)
- ALOX15 (arachidonate 15-lipoxygenase)
- ALOX15B (arachidonate 15-lipoxygenase type B)
- ALPI (alkaline phosphatase, intestinal)
- APP (amyloid beta precursor protein)
- ATP8A2 (ATPase phospholipid transporting 8A2)
- AURKB (aurora kinase B)
- BAZ2B (bromodomain adjacent to zinc finger domain 2B)
- BBS9 (Bardet-Biedl syndrome 9)
- BCL2 (BCL2 apoptosis regulator)
- BCL2L1 (BCL2 like 1)
- BLM (BLM RecQ like helicase)
- CASP3 (caspase 3)
- CBL (Cbl proto-oncogene)
- CBR3 (carbonyl reductase 3)
- CBX8 (chromobox 8)
- CCNE2 (cyclin E2)
- CDH2 (cadherin 2)
- CFTR (CF transmembrane conductance regulator)
- CLK3 (CDC like kinase 3)
- CSNK1G2 (casein kinase 1 gamma 2)
- CYBB (cytochrome b-245 beta chain)
- CYCS (cytochrome c, somatic)
- CYP1A2 (cytochrome P450 family 1 subfamily A member 2)
- CYP2C8 (cytochrome P450 family 2 subfamily C member 8)
- CYP3A4 (cytochrome P450 family 3 subfamily A member 4)
- DDR2 (discoidin domain receptor tyrosine kinase 2)
- DRD3 (dopamine receptor D3)
- EHMT2 (euchromatic histone lysine methyltransferase 2)
- EPHB2 (EPH receptor B2)
- ESR1 (estrogen receptor 1)
- FEN1 (flap structure-specific endonuclease 1)
- GAA (alpha glucosidase)
- GPR35 (G protein-coupled receptor 35)
- GPX1 (glutathione peroxidase 1)
- GSK3B (glycogen synthase kinase 3 beta)
- GSTO1 (glutathione S-transferase omega 1)
- HEBP1 (heme binding protein 1)
- HMOX1 (heme oxygenase 1)
- HPGD (15-hydroxyprostaglandin dehydrogenase)
- HSD17B10 (hydroxysteroid 17-beta dehydrogenase 10)
- IDE (insulin degrading enzyme)
- IGFBP1 (insulin like growth factor binding protein 1)
- IL6 (interleukin 6)
- INS (insulin)
- IRF6 (interferon regulatory factor 6)
- ISYNA1 (inositol-3-phosphate synthase 1)
- KDM4A (lysine demethylase 4A)
- KDM4E (lysine demethylase 4E)
- LCN1 (lipocalin 1)
- LDHA (lactate dehydrogenase A)
- MAPK3 (mitogen-activated protein kinase 3)
- MAPT (microtubule associated protein tau)
- MCL1 (MCL1 apoptosis regulator, BCL2 family member)
- MMP1 (matrix metallopeptidase 1)
- MMP9 (matrix metallopeptidase 9)
- MTOR (mechanistic target of rapamycin kinase)
- NFKB1 (nuclear factor kappa B subunit 1)
- NFKB2 (nuclear factor kappa B subunit 2)
- NSG1 (neuronal vesicle trafficking associated 1)
- OPTN (optineurin)
- PAFAH1B2 (platelet activating factor acetylhydrolase 1b catalytic subunit 2)
- PAFAH1B3 (platelet activating factor acetylhydrolase 1b catalytic subunit 3)
- PCNA (proliferating cell nuclear antigen)
- PIM2 (Pim-2 proto-oncogene, serine/threonine kinase)
- POLB (DNA polymerase beta)
- POLD4 (DNA polymerase delta 4, accessory subunit)
- POLH (DNA polymerase eta)
- POLI (DNA polymerase iota)
- POLK (DNA polymerase kappa)
- PPARG (peroxisome proliferator activated receptor gamma)
- PSIP1 (PC4 and SRSF1 interacting protein 1)
- PTK2B (protein tyrosine kinase 2 beta)
- RECQL (RecQ like helicase)
- RNASEH2A (ribonuclease H2 subunit A)
- ROS1 (ROS proto-oncogene 1, receptor tyrosine kinase)
- SLC7A1 (solute carrier family 7 member 1)
- SMN1 (survival of motor neuron 1, telomeric)
- SMN2 (survival of motor neuron 2, centromeric)
- SOD1 (superoxide dismutase 1)
- STAT3 (signal transducer and activator of transcription 3)
- STK16 (serine/threonine kinase 16)
- TAOK1 (TAO kinase 1)
- TLR4 (toll like receptor 4)
- TNF (tumor necrosis factor)
- TNFRSF10B (TNF receptor superfamily member 10b)
- TP53 (tumor protein p53)
- TRA (T cell receptor alpha locus)
- TYR (tyrosinase)
- VEGFA (vascular endothelial growth factor A)
- WRN (WRN RecQ like helicase)
- XDH (xanthine dehydrogenase)

Gene set: luteolin BOSS
